Gene group: Zinc fingers CCHC-type (ZCCHC)
Species: Homo sapiens
Database: HGNC gene groups
Description: This fold group is defined by two short β-strands connected by a turn (zinc knuckle) followed by a short helix or loop and resembles the classical Cys2His2 motif with a large portion of the helix and β-hairpin truncated. References: PMID:33787465.
Identifier: HGNC group 74
Parent terms: subgroup of Zinc fingers

Members (26):
CNBP, LIN28A, LIN28B, RBM4, RBM4B, RTL3, RTL4, SF1, SREK1IP1, SRSF7, TUT4, TUT7, ZCCHC10, ZCCHC12, ZCCHC13, ZCCHC14, ZCCHC17, ZCCHC18, ZCCHC2, ZCCHC24, ZCCHC3, ZCCHC4, ZCCHC7, ZCCHC8, ZCCHC9,
ZCRB1
